NFYB (nuclear transcription factor Y subunit beta)
Homo sapiens, ChEA3 tissue library, prostate

Content: genes co-expressed with the factor in samples of this tissue

Co-expressed genes (300):
GABPA, KRR1, FAM76B, METAP2, DDHD2, CEP57, COX11, ELP2, VAPA, GNG10, PPP2R3C, KLHDC2, RBM3, TMSB4Y, RPRD1A, OARD1, RPS4Y1, CHMP5, ZCRB1, IFT80, TMEM123, ZNF271P, TMEM263, DAPL1, PCMTD2,
SINHCAF, PDCL, TBC1D15, PI4K2B, ZFAND1, NOX1, ZNF24, NUDT21, XKRYP4, XKRYP5, ZDHHC17, IER3IP1, CCDC77, RP11-665E10.5, ANKRD49, USP9YP19, XKRYP6, DLG2, GOLT1B, AP1S2, MZT1, EAPP, TRAPPC6B, TPPP3, CUL5,
KISS1R, NR2C1, SAXO6, DENR, AC011043.1, PRPF39, ARGLU1, PFN2, EIF1AY, FOXB2, ZNF30, TRIQK, NDUFA5, HSPA13, CEP290, SUDS3, UBA2, XKRX, PAXBP1, MTERF2, CEP20, UGT2B25P, HNRNPC, THOC1, SNX16,
YY1, PRAC1, ATAD1, UBE2N, CCDC43, ETV4, GALNT1, C2CD5, CLNS1A, PSIP1, PAIP1, WDR45B, SMARCE1, POLR2M, AK3, GDPD1, C1GALT1P1, GTF2H3, BTBD1, TRGJP2, TMEM245, NAA35, FPR3, SNW1, ACYP1,
IMPACT, FUNDC1, ETNK1, OFD1P9Y, CTD-2521M24.13, HCFC2, SCFD1, CPAP, AKAP10, OFD1P10Y, TMBIM4, LIG4, U2SURP, SLCO1C1, RHOT1, ATG12, EGF, UBE2E1, AC009947.2, TGDS, UTP23, RAB39B, TMEM45B, TBCEL, COQ7,
KICS2, IFI27, NR0B1, PPP1R12BP2, RP11-848P1.7, TMTC4, COMMD3, SUMO2P19, INSIG2, ANKRD29, RAB2A, RPAP3, TTC33, COX5BP6, ZBTB26, TRBV26OR9-2, ZC3H7A, RB1CC1, LUC7L3, CRYBA4, VPS29, AC000041.10, AC007322.7, GOLGA5, PFDN4,
USP9YP13, AGTPBP1, PPP4R3A, DNM1L, SPTSSA, FGFR1OP2, CCP110, THAP12, LOC401913, DNAJC25, RBMY2HP, SARNP, LMO3, ZHX1, POLR1F, DUT, PDE8B, MAGEB17, PIK3C3, METTL4, IFT20, RBMY2AP, MBIP, RRN3, MPPE1,
BBS4, MTNAP1, RP11-704M14.2, SNRPB2, PTAR1, RP11-80F22.8, EPDR1, CHCHD7, CYP2R1, BORCS7, TMX3, RP1-127L4.10, ISX, EED, HYLS1, GLOD4, TADA2A, ARHGAP5, ERLIN2, RPL6, PPP1R12BP1, GGNBP2, TVP23B, H2AP, YEATS4,
ZBED11, SPIN4, AASDHPPT, ERP29, GLS, RLIG1, EIF3E, USP16, RBM8A, HNRNPA1P27, CHMP1B, C11orf58, SYTL5, PLPBP, ATP6V1G1, GLO1, PTPN11, F5, GMCL1, RPL7, KBTBD3, RAB14, SFTA3, TWF1, ELOCP17,
ZNF180, UQCC6, SNX10, TIGD7, RP6-24A23.6, NBR1, RP11-187C18.3, CHST2, RBM11, TBC1D3, TSPY12P, ZFP37, OXCT1, SLC5A12, SEPTIN7, RP11-790I12.6, ASH2L, RP1-261G23.4, DENND5B, ELP1, TCEA1, ZBTB41, DNAJC25-GNG10, PSME3IP1, AC007274.5,
MAP9, NUP107, SLC25A36, LRRCC1, PPIL4, ARPC3, SULT4A1, RNF20, TLCD5, NOL8, MEGF9, FANCL, NUCKS1, PRSS3P4, BRD7, ZNF354C, MIS18BP1, SKA2, MTCP1, FGF12, LYPD6, ATP5F1E, RBM17, SOD1, ADGRF5,
DPP8, NMD3, ZNF664, TRIM37, FUBP3, CEP295, CNTLN, UQCRB, OR7E89P, HACD2, ZFY, SUB1, AC006033.22, OFD1P12Y, MFF, NEMF, MATR3, FKBP3, RPL39P40, PDE3A, ULK2, STX2, SMC2, DNAJC21, TCEAL1
